Organism: Mus musculus
Source: Mouse Genome Informatics, Mammalian Phenotype annotations of single-gene genotypes

Genes whose perturbation gives this phenotype (1):
- Slc12a2 (solute carrier family 12, member 2): Slc12a2<tm1Ges>/Slc12a2<tm1Ges> PMID:10480906

Phenotype: small intestinal prolapse
the descent of the small intestine through a weakness in the supporting tissues at the apex of the vagina gives rise to an enterocele, frequently caused by a weakness or separation of the cardinal and sacro-uterine ligaments
Identifier: MP:0000500
Synonyms: enterocele; small intestine hernia
Parent terms: is a abnormal small intestine morphology
